Organism: Caenorhabditis elegans
Source: WormBase phenotype annotations

Genes whose perturbation gives this phenotype (1):
- crim-1 (Cysteine-rich motor neuron 1 protein;Cysteine-rich motor neuron 1 protein-like): (RNAi) WBPaper00031016

Phenotype: endoreduplication of hypodermal nuclei variant
Any variation in the regulated re-replication of DNA in the hypodermal cells during a single cell cycle, compared to control.
Identifier: WBPhenotype:0000735
Parent terms: is a hypodermal cell physiology variant
